# SERPINB4

Organism: Homo sapiens
Source: Harmonizome dataset Pathway Commons Protein-Protein Interactions
Set type: interacting protein
Association: protein-protein associations from low-throughput or high-throughput protein-protein interaction data
Measurement: association by data aggregation

serpin peptidase inhibitor, clade B (ovalbumin), member 4.  (NCBI Entrez Gene Database, 6318)

Genes (654):
A2ML1, ACADM, ACOX1, ACTA2, ACTB, ACTBL2, ACTC1, ACTN1, AGL, AGO1, AGO2, AHCY, AHCYL1, AHCYL2, AHNAK, AIFM1, AKAP8, ALB, ALDH2, ALDH3A2, ALDH9A1, ALDOC, ALYREF, AMPD1, ANK2,
ANO5, ANXA1, ANXA2, ANXA4, ANXA7, AP1B1, AP2A1, AP2A2, AP2B1, AP2M1, AP2S1, APC, APOB, APOBEC3B, ARF1, ARMC8, ASPRV1, ATAD3A, ATG3, ATG4B, ATG7, ATP2A2, ATP2B4, ATP5F1A, ATP5F1B,
ATP5F1C, ATP5MG, ATP5PO, AZGP1, BAIAP2, BCKDHA, BCLAF1, BORA, BRIX1, BTRC, BUB3, C18orf32, C1QBP, CAD, CALML3, CALML5, CALR, CAND1, CANX, CAPRIN1, CAPZB, CARM1, CAT, CBR3, CCDC85B,
CCDC85C, CCT2, CCT3, CCT4, CCT8, CDC25A, CDC34, CDC5L, CDH1, CDK4, CDSN, CFL1, CIRBP, CLIC1, CLPX, CLTC, CLTCL1, COL17A1, COPG1, COPS4, COPS5, COXFA4, CPSF6, CRKL, CSNK2B,
CSTA, CSTB, CTNNA1, CTNNA2, CTNNB1, CTNND1, CTPS1, CTSA, CTSD, CTSG, CTSS, CUL1, CUL2, CUL3, CUL5, CYP2C8, CYP4Z2P, DAZAP1, DBR1, DCAF1, DCD, DDB1, DDOST, DDX1, DDX17,
DDX18, DDX21, DDX27, DDX3X, DDX3Y, DDX5, DDX54, DGAT2L7P, DHX15, DHX30, DHX9, DKC1, DLAT, DLD, DNAJB1, DNAJB6, DNAJC10, DOK1, DSC1, DSC2, DSG1, DSP, DUT, DVL1, DVL2,
DVL3, ECH1, EEF1A1, EEF1A2, EEF1B2, EEF1G, EEF2, EFTUD2, EGFR, EIF4A1, EIF5A, EIF5A2, ELAVL1, EMD, ENO1, ENO2, EPDR1, EPPK1, ERBB2, ERCC1, ERCC4, ESR1, EWSR1, EXOSC10, EXOSC9,
EZR, F7, FABP5, FAM91A1, FASN, FBXW11, FLCN, FLG, FLG2, FLNA, FLNB, FNIP1, FTSJ3, FUS, G3BP1, GABARAP, GABARAPL1, GABARAPL2, GAPDH, GART, GFAP, GGCT, GNL3, GPC6, GPRASP2,
GRWD1, GSN, GSTP1, GSTT1, GTF2I, GTPBP4, GYG1, GYS1, H1-10, H1-2, H2AC1, H2AC4, H2AX, H2BC13, H2BC21, H4C6, HACD3, HADHA, HADHB, HDAC1, HDAC2, HIVEP1, HIVEP2, HLA-A, HNRNPA1,
HNRNPA1L2, HNRNPA2B1, HNRNPA3, HNRNPAB, HNRNPC, HNRNPD, HNRNPDL, HNRNPF, HNRNPH1, HNRNPH2, HNRNPH3, HNRNPK, HNRNPL, HNRNPM, HNRNPR, HNRNPU, HNRNPUL1, HP, HPRT1, HSD17B10, HSD17B4, HSP90AA1, HSP90AA2P, HSP90AB1, HSP90B1,
HSPA1B, HSPA1L, HSPA2, HSPA4, HSPA5, HSPA6, HSPA7, HSPA8, HSPA9, HSPB1, HSPD1, HSPE1, HSPH1, IGF2BP1, IGF2BP3, IGHA1, IGHG2, IGHM, IGKV1-5, IGLC1, ILF2, ILF3, IMPDH2, IPO5, IPO7,
ITGB4, JUP, KARS1, KBTBD6, KCMF1, KEAP1, KHDRBS1, KHSRP, KPNA1, KPNA3, KPNA4, KRT1, KRT10, KRT13, KRT14, KRT16, KRT17, KRT2, KRT24, KRT3, KRT4, KRT5, KRT6A, KRT6B, KRT6C,
KRT75, KRT76, KRT77, KRT79, KRT82, KRT9, KYAT3, LDHA, LETM2, LGALS3BP, LGALS7B, LGMN, LMNA, LSM2, LYAR, MAGED1, MAPK8, MAPKAPK2, MATR3, MCM3, MCM5, MDH2, MET, MIDEAS, MIF,
MKI67, MKLN1, MOV10, MSH2, MTHFD1, MYBBP1A, MYH11, MYH9, MYL6, MYL6B, MYO1B, MYO1C, NACA, NAP1L1, NAT10, NBR1, NCAPD3, NCCRP1, NCOA7, NEDD4, NEK9, NELL1, NIF3L1, NIPSNAP1, NIPSNAP2,
NME1, NOP56, NPM1, NRDC, NSMAF, NUCLEOLIN, NUDC, NUDT1, NUDT21, NUMA1, NUP153, NUP210, NUP214, NUP50, NUP88, NXF1, OGT, PABPC1, PABPC4, PABPN1, PAICS, PARD3, PARP1, PCBD1, PCBP1,
PCBP2, PDIA3, PDIA6, PELP1, PFN1, PFN2, PGAM2, PGAM5, PGK1, PHB1, PHGDH, PHLDA1, PIP, PKM, PKP1, PLEC, PLOD1, PLOD3, PLS3, POF1B, POLR2A, PPIA, PPP1CA, PPP1CB, PPP1CC,
PPP1R13B, PPP2CA, PPP2R1A, PPP2R2B, PPP2R3A, PRDX1, PRDX2, PRDX3, PRDX4, PRDX6, PRICKLE3, PRKACA, PRKCI, PRKDC, PRMT1, PRMT5, PRPF19, PRPF38B, PRPF39, PRPH, PRRC2C, PSMA6, PSMB1, PSMB2, PSMB5,
PSMC3, PTBP1, PTOV1, PTPRD, PTPRF, PWP1, QPCT, RAB15, RAB1A, RAB33B, RAB39A, RAB7A, RANBP6, RANBP9, RANGAP1, RASSF7, RASSF9, RBBP4, RBBP6, RBM14, RBM25, RBM34, RBM39, RBMX, RBMXL2,
RCBTB1, RCC2, RCN2, RDX, RO60, RPL10, RPL10A, RPL10L, RPL11, RPL12, RPL13, RPL13A, RPL14, RPL15, RPL17, RPL18, RPL18A, RPL19, RPL21, RPL22, RPL23A, RPL24, RPL27, RPL27A, RPL28,
RPL29, RPL3, RPL30, RPL31, RPL36, RPL36A, RPL36AL, RPL37A, RPL4, RPL5, RPL6, RPL7, RPL7A, RPL8, RPLP0, RPLP1, RPLP2, RPN1, RPN2, RPS10, RPS13, RPS14, RPS15, RPS16, RPS17,
RPS18, RPS19, RPS2, RPS20, RPS23, RPS24, RPS26, RPS26P11, RPS3, RPS3A, RPS4X, RPS5, RPS6, RPS7, RPS8, RPS9, RPTN, RRP12, RRP1B, RSL1D1, RTCB, RUVBL2, S100A11, S100A16, S100A7,
S100A8, S100A9, SAMHD1, SAPCD2, SDHA, SDHB, SEC23A, SEC24A, SEC24B, SEC24C, SEC61B, SERAC1, SERBP1, SERPINA1, SERPINB13, SERPINB2, SERPINB3, SERPINB5, SF3B1, SF3B3, SFN, SFPQ, SGPL1, SIRT1, SLC25A13,
SLC25A3, SLC25A5, SLC3A2, SLC7A5, SLX4, SLX4IP, SNRNP200, SNRNP70, SNRPB, SNRPC, SNRPD1, SNRPD2, SNRPD3, SNRPE, SNRPG, SPRR1A, SPRR2E, SPTAN1, SPTBN1, SQSTM1, SRP14, SRRM1, SRRT, SRSF1, SRSF2,
SRSF3, SRSF5, SRSF7, SSB, SSBP1, SSR4, STBD1, SUN2, SUPT16H, SUSD1, SYNCRIP, TAF15, TAGLN2, TBC1D2B, TCOF1, TCP1, TECR, TENM3, TEX10, TF, TFG, TFRC, TGM1, TGM3, THEM6,
THRAP3, TIA1, TIAL1, TIMM44, TIMM50, TMED10, TMEM160, TNRC6B, TOP1, TOP2A, TOP2B, TP53BP2, TRA2A, TRAP1, TRIM21, TRIP12, TUBA1C, TUBA4A, TUBB, TUBB1, TUBB4B, TUBGCP2, TUBGCP3, TXN, U2AF2,
U2SURP, UBA52, UBB, UBE2O, UBR5, UBTF, USF2, USP47, VANGL1, VDAC2, VIM, VPS13A, VPS13D, VTN, WBP2, WDR11, WDR18, WDR45B, WDR77, XRCC6, XRN2, YAE1, YTHDC2, YTHDF1, YWHAB,
YWHAE, YWHAZ, ZNF512B, ZYX

Link: http://www.ncbi.nlm.nih.gov/gene/6318
